neuroaxonal dystrophy
Homo sapiens, Harmonizome dataset DISEASES Text-mining Gene-Disease Association Evidence Scores

Set type: disease
Association: gene-disease associations from automated text-mining of biomedical literature
Measurement: association by text-mining

Genes (70):
- PLA2G6 (phospholipase A2 group VI)
- NAGA (alpha-N-acetylgalactosaminidase)
- BCS1L (BCS1 ubiquinol-cytochrome c reductase complex chaperone)
- PANK2 (pantothenate kinase 2)
- NALCN (sodium leak channel, non-selective)
- GAN (gigaxonin)
- UNC80 (unc-80 subunit of NALCN channel complex)
- PANK1 (pantothenate kinase 1)
- C2CD4A (C2 calcium dependent domain containing 4A)
- PLA2G1B (phospholipase A2 group IB)
- PNPLA2 (patatin like domain 2, triacylglycerol lipase)
- SORD (sorbitol dehydrogenase)
- ELOVL5 (ELOVL fatty acid elongase 5)
- NGF (nerve growth factor)
- NPY (neuropeptide Y)
- HEXA (hexosaminidase subunit alpha)
- SLC9A7 (solute carrier family 9 member A7)
- TIMM8A (translocase of inner mitochondrial membrane 8A)
- FA2H (fatty acid 2-hydroxylase)
- NEFH (neurofilament heavy chain)
- OSTM1 (osteoclastogenesis associated transmembrane protein 1)
- SNAP25 (synaptosome associated protein 25)
- ATP6V0A1 (ATPase H+ transporting V0 subunit a1)
- RAB3A (RAB3A, member RAS oncogene family)
- AKR1B1 (aldo-keto reductase family 1 member B)
- TH (tyrosine hydroxylase)
- NTF3 (neurotrophin 3)
- SLC9A6 (solute carrier family 9 member A6)
- CALB1 (calbindin 1)
- CLCN7 (Cl-/H+ antiporter 7)
- CPT2 (carnitine palmitoyltransferase 2)
- ATP13A2 (ATPase cation transporting 13A2)
- SLC9A1 (solute carrier family 9 member A1)
- TCIRG1 (T cell immune regulator 1, ATPase H+ transporting V0 subunit a3)
- SIL1 (SIL1 nucleotide exchange factor)
- DBH (dopamine beta-hydroxylase)
- SNAP23 (synaptosome associated protein 23)
- NGFR (nerve growth factor receptor)
- ANK1 (ankyrin 1)
- TTPA (alpha tocopherol transfer protein)
- PVALB (parvalbumin)
- PNPLA6 (patatin like domain 6, lysophospholipase)
- SNCB (synuclein beta)
- SYN1 (synapsin I)
- PIK3CG (phosphatidylinositol-4,5-bisphosphate 3-kinase catalytic subunit gamma)
- CRYAA (crystallin alpha A)
- SYP (synaptophysin)
- IGF1 (insulin like growth factor 1)
- PRDX1 (peroxiredoxin 1)
- GRP (gastrin releasing peptide)
- LUM (lumican)
- MFN2 (mitofusin 2)
- ADO (2-aminoethanethiol dioxygenase)
- GAP43 (growth associated protein 43)
- ACO2 (aconitase 2)
- CTSA (cathepsin A)
- NPC1 (NPC intracellular cholesterol transporter 1)
- GAD2 (glutamate decarboxylase 2)
- FSCN1 (fascin actin-bundling protein 1)
- LGALS7 (galectin 7)
- CP (ceruloplasmin)
- TIA1 (TIA1 cytotoxic granule associated RNA binding protein)
- CA4 (carbonic anhydrase 4)
- CSF1R (colony stimulating factor 1 receptor)
- LAMA2 (laminin subunit alpha 2)
- UCP2 (uncoupling protein 2)
- MPZ (myelin protein zero)
- SMPD1 (sphingomyelin phosphodiesterase 1)
- TAC1 (tachykinin precursor 1)
- GLA (galactosidase alpha)
